Organism: Homo sapiens
Source: GenCC gene-disease validity submissions

Genes (1):
- IMPDH1 (inosine monophosphate dehydrogenase 1): moderate (autosomal dominant, Ambry Genetics); strong (autosomal dominant, Labcorp Genetics (formerly Invitae)) PMID:11875050 PMID:14722619; definitive (autosomal dominant, G2P) PMID:16214101 PMID:25439607

Disease: retinitis pigmentosa 10
Identifier: MONDO:0008379
